Relations of Homo sapiens BLOC1S5 in MSigDB transcription factor motif sets, through Pathway Commons

BLOC1S5 has its expression controlled by ZNF384.